Organism: Homo sapiens
Source: ChEA3 tissue library, heart
Content: genes co-expressed with the factor in samples of this tissue

Co-expressed genes (300):
PHC3 USP8 TCEANC2 GPALPP1 ZBTB25 LRRC57 ZNF562 TRPM7 MYO9A SENP7 STK3 CEP350 CENPC TMEM192 ZNF546 ZNF283 AGO3 KRIT1 ZNF26 KIR3DX1 ELF2 ZKSCAN3 MLH3 ZNF548 MAP3K2
ZNF17 ASB3 ZBTB8A MKLN1 MTO1 GK5 LNPEP NPFFR1 ATAD2B SNX13 SCYL3 N4BP2L2 MBD5 RSPH3 ZNF788P GDAP2 MRPL42 PDE6A HNRNPA1P54 POLK ZNF430 BDP1 FNIP1 MTPAP ARFGEF1
ZCCHC4 PXMP4 SCAF11 SPG11 CEP43 ZNF91 KLRD1 ZFYVE16 SCAF8 CDKAL1 MTMR9 ZNF426 AKAP5 SAG CYB5R5 LPP AFG1L APC NEK1 ZNF431 CACUL1 FAM135A TNRC6B TRMT10B RICTOR
ZNF483 CCDC122 ARHGAP5 DMD ZNF595 ZNF99 HOOK3 PPP1R9A SLC60A2 SETX ZFX ASH1L OTULIN CRPPA ZNF619 KRABD5 XIAP KLF12 CLN5 ZNF250 TMEM213 HELB REV3L SETDB2 ZNF772
CNKSR3 TMEM106B ZNF780B CRX ZNF674 ZC3H12C WDFY3 ZNF776 QTMAN CDKL5 ZNF226 VPS8 ZNF793 RAPGEF6 ZNF680 IKZF2 HECTD1 ZNF791 SP4 RBMS3 RAPGEF2 MTRFR CRYBG3 MORC3 CAPN7
BKGD MPDZ PDE12 RALGAPA1 CREG2 EMSY RP11-213G2.3 ZNF568 CCDC7 ZNF268 ZBTB44 ZSCAN30 SWT1 UBN2 ZFP14 LCLAT1 CYP4F8 C6orf163 PDCD6IPP2 TUT4 BLTP1 ZNF585B TADA2A ZNF333 CEP192
METTL25 ARMC8 DLEU1 FGD4 TMEM212 BIRC6 PIK3CA KCNG4 ZBTB8B SPATA6L SMG1P3 DPY19L1P1 ZNF615 NPHP3 ZNF559 TTC21B ICA1L SFMBT1 ICE2 BMPR1A CCDC186 RUFY3 MLANA INO80D ERCC6L2
ZNF644 NBAS HINFP ZNF141 ZNF37A UBR1 CLHC1 GIGYF2 HERC1 ZNF44 PCDHA4 GLIPR1L2 RP11-169L17.3 TMEM33 RASAL2 APPL1 DYRK1A ZNF451 SLC25A16 AKAP9 SYDE2 TBC1D32 AL023806.1 KMT2E ARL17B
ZNF480 STK33 CCDC30 ALG9 PDS5B PCM1 ZNF234 ASXL2 KIF1B ZNF432 DENND4C ZC3H8 HTN3 RP11-536C10.3 ZNF493 EFCAB6 GCFC2 PCDH9 LONP2 DENND1B CRYZL1 LRRC28 RAB33B ZNF429 ZNF829
VPS54 CHD9 SLK BBIP1 CAMSAP2 C3orf70 YIPF6 ZDHHC15 VCPIP1 ZNF81 CNOT6L PIK3C3 ZNF726 KAT6B ATF7IP LATS1 MEIOC PEX13 BTBD8 IBTK HCFC2 CCNH CA5A GPR137C BRD10
CLK4 SSBP2 LARP1B MDM4 ZNF557 TBCCD1 SLC16A10 RP11-849F2.7 RORA SRFBP1 ANKAR ZNF445 SHISA9 ZNF844 DLG2 SMAD2 ZNF507 NCKAP5 LMBR1 ZNF254 ZNF37BP OR7D2 DZIP3 SLC12A6 STAM2
MAS1 PCNX1 CTNNA3 NAA35 KIAA0825 ZBED6 SPATA6 BTBD7 HECW2 RSBN1 ZNF407 ZNF33A NCOA2 TMCC1 C8orf44 USP25 MRPS17P1 ESCO1 USF3 RP11-382D8.5 KMT2C ZNF470 MITD1 ZNF780A OPHN1

Transcription factor: ZNF527 (zinc finger protein 527)
